Organism: Mus musculus
Source: Alliance of Genome Resources curated wild-type expression
Aspect: anatomical structure

Genes expressed here (6):
- Tbx5 (T-box 5): (TS21, RNA in situ) PMID:8798150
- Tbx3 (T-box 3): (TS20, RNA in situ) PMID:8798150
- Galnt9 (polypeptide N-acetylgalactosaminyltransferase 9): (TS23, RNA in situ) PMID:21267068
- Tbx2 (T-box 2): (TS20, RNA in situ) PMID:23633963; (TS20, RNA in situ) PMID:19248778; 1 more
- Nell2 (NEL-like 2): (TS23, RNA in situ) PMID:21267068
- Sgk1 (serum/glucocorticoid regulated kinase 1): (TS23, RNA in situ) PMID:21267068

Structure: interdigital region between forelimb digits 4 and 5 mesenchyme
Identifier: EMAPA:17456
Parent terms: is a forelimb interdigital region mesenchyme; part of interdigital region between forelimb digits 4 and 5
